Organism: Danio rerio
Source: ZFIN single-gene phenotypes, by affected structure or process
Aspect: biological process

Genes whose perturbation gives this phenotype (3):
- med12 (mediator complex subunit 12): (decreased process quality) AB + MO5-med12 ZDB-PUB-140926-2
- chrd (chordin): (disrupted) chrd<tt250/tt250> ZDB-PUB-011217-14
- smo (smoothened, frizzled class receptor): (disrupted) smo<b641/b641> (AB) ZDB-PUB-041006-4

Phenotype: positive regulation of DNA-templated transcription
Any process that activates or increases the frequency, rate or extent of cellular DNA-templated transcription.
Identifier: GO:0045893
Synonyms: positive regulation of cellular transcription, DNA-dependent; positive regulation of transcription, DNA-dependent; positive regulation of transcription, DNA-templated; up regulation of transcription, DNA-dependent; up-regulation of transcription, DNA-dependent; upregulation of transcription, DNA-dependent
Parent terms: is a regulation of DNA-templated transcription; is a positive regulation of RNA biosynthetic process
Regulates: positively regulates DNA-templated transcription
